PIM-3 protein kinase (PIM3)
Therapeutic Target Database, patented-recorded target

Gene: PIM3
Synonyms: Serine/threonine-protein kinase pim-3
Class: Kinase
EC number: EC 2.7.11.1
Function: May contribute to tumorigenesis through: the delivery of survival signaling through phosphorylation of BAD which induces release of the anti-apoptotic protein Bcl-X(L), the regulation of cell cycle progression, protein synthesis and by regulation of MYC transcriptional activity. Additionally to this role on tumorigenesis, can also negatively regulate insulin secretion by inhibiting the activation of MAPK1/3 (ERK1/2), through SOCS6. Involved also in the control of energy metabolism and regulation of AMPK activity in modulating MYC and PPARGC1A protein levels and cell growth. Proto-oncogene with serine/threonine kinase activity that can prevent apoptosis, promote cell survival and protein translation.

Drugs by highest clinical status
Patented: US9682991, 23 (inhibitor); US8889696, Staurosporine (inhibitor); US8829193, 3 (inhibitor); BDBM50061601 (inhibitor); US9580418, Example 8 (inhibitor); BDBM50061608 (inhibitor); US8481586, 15 (inhibitor); US9434725, 315 (inhibitor); BDBM50061612 (inhibitor); US8669361, 102 (inhibitor); US8669361, 105 (inhibitor); US9682991, 7 (inhibitor); US8759338, 2 (inhibitor); US8669361, 107 (inhibitor); N-{4 (inhibitor); US9434725, 285 (inhibitor); US8987457, 117 (inhibitor); US8481586, 40 (inhibitor); US8481586, 5 (inhibitor); US8987457, 198 (inhibitor); US8592455, 3 (inhibitor); US8759338, 12 (inhibitor); US8829193, 1 (inhibitor); US9580418, Example 11 (inhibitor); US9682991, 2 (inhibitor); US8669361, 103 (inhibitor); US8987457, 15 (inhibitor); US8592455, 90 (inhibitor); US8759338, 1 (inhibitor); US8829193, 2 (inhibitor); US9434725, 113 (inhibitor)
Investigative: PMID24900749C1a (inhibitor); PMID22136433C20 (inhibitor); PMID21982499C14k (inhibitor)
